Organism: Xenopus laevis
Source: Alliance of Genome Resources disease annotations
Evidence codes: IEA electronic annotation

Associated genes (2):
- tubb.L (tubulin beta class I L homeolog): implicated via orthology, IEA based on TUBB (Hsa)
- tubb.S (tubulin beta class I S homeolog): implicated via orthology, IEA based on TUBB (Hsa)

Disease: congenital symmetric circumferential skin creases 1
A multiple benign circumferential skin creases on limbs characterized by folding of excess skin, which leads to ringed creases, primarily of the limbs, intellectual disability, cleft palate, and dysmorphic features that has material basis in heterozygous mutation in the TUBB gene on chromosome 6p21.33.
Identifier: DOID:0112242
Synonyms: CSCSC1; MULTIPLE BENIGN CIRCUMFERENTIAL SKIN CREASES ON LIMBS 1
Parent terms: is a autosomal dominant disease; is a multiple benign circumferential skin creases on limbs
